microRNA set: GO0001725 stress fiber
Species: Mus musculus
Database: miEAA, miRWalk GO mature

microRNAs (21):
- mmu-miR-340-5p
- mmu-miR-9-5p
- mmu-miR-124-3p
- mmu-miR-26a-5p
- mmu-miR-19b-3p
- mmu-miR-301b-3p
- mmu-miR-181a-5p
- mmu-miR-149-5p
- mmu-miR-758-3p
- mmu-miR-15a-5p
- mmu-miR-541-5p
- mmu-miR-17-5p
- mmu-miR-24-3p
- mmu-miR-297a-5p
- mmu-let-7b-5p
- mmu-miR-30e-5p
- mmu-miR-1a-3p
- mmu-miR-190a-5p
- mmu-miR-223-3p
- mmu-miR-425-5p
- mmu-miR-335-5p
